PD089875
Homo sapiens, Probes & Drugs

Targets (4):
- DRD1 (dopamine receptor D1): biochemical pActivity 5.17
- DRD2 (dopamine receptor D2): cellular pActivity 5.56
- DRD3 (dopamine receptor D3): cellular pActivity 5.21
- DRD4 (dopamine receptor D4): cellular pActivity 8.19
